Organism: Caenorhabditis elegans
Source: Alliance of Genome Resources disease annotations
Evidence codes: IEA electronic annotation

Associated genes (2):
- skn-1 (BZIP domain-containing protein;Protein skinhead-1): implicated via orthology, IEA based on NFE2L2 (Hsa)
- sknr-1 (BZIP domain-containing protein): implicated via orthology, IEA based on NFE2L2 (Hsa)

Disease: immunodeficiency, developmental delay, and hypohomocysteinemia
An autosomal dominant intellectual developmental disorder characterized by immunodeficiency, mildly delayed psychomotor development, poor overall growth from infancy, and hypohomocysteinemia that has material basis in heterozygous mutation in the NFE2L2 gene on chromosome 2q31.
Identifier: DOID:0070747
Synonyms: IMDDHH
Parent terms: is a autosomal dominant intellectual developmental disorder; is a primary immunodeficiency disease; is a Developmental Disabilities; is a amino acid metabolic disorder
